GO term: protein folding chaperone complex
Species: Macaca mulatta
Database: Gene Ontology annotations
Description: A protein complex required for the non-covalent folding or unfolding, maturation, stabilization or assembly or disassembly of macromolecular structures. Usually active during or immediately after completion of translation. Many chaperone complexes contain heat shock proteins.
Identifier: GO:0101031
Parent terms: is a intracellular protein-containing complex
Child terms with annotated genes: chaperonin-containing T-complex (10); HSP90-CDC37 chaperone complex (4)
Aspect: cellular component
Evidence codes: IBA biological aspect of ancestor; IEA electronic annotation

Genes annotated directly (5):
- CCDC47 (coiled-coil domain containing 47): part of, IBA; IEA
- CDC37L1 (cell division cycle 37 like 1, HSP90 cochaperone): part of, IBA
- HSPB8 (heat shock protein family B (small) member 8): part of, IBA; IEA
- PSMG1 (proteasome assembly chaperone 1): part of, IBA; IEA
- TSACC (TSSK6 activating cochaperone): part of, IBA

Genes annotated directly: part of, IEA (22):
BAG3 CDC37 DNAAF2 DNAJB11 DNAJC2 DNAJC9 HSF1 HSP90AA1 HSP90AB1 HSPA14 HSPA8 PIH1D2 PPP5C PSMG3 PSMG4 RUVBL1 RUVBL2 SDF2 SDF2L1 SPAG1 STIP1 TSC1

Further genes annotated to more specific terms (11):
A0A5F7ZUX8 CCT2 CCT3 CCT4 CCT5 CCT6A CCT6B CCT7 CCT8 CCT8L2 TCP1
